GO term: guanosine binding
Species: Schizosaccharomyces pombe
Database: Gene Ontology annotations
Description: Binding to guanosine.
Identifier: GO:1905108
Parent terms: is a purine ribonucleoside binding
Aspect: molecular function
Evidence codes: IDA direct assay

Genes annotated directly (1):
- hnt3 (aprataxin-like protein): enables, IDA PMID:26007660
